GO term: positive regulation of protein processing
Species: Sus scrofa
Database: Gene Ontology annotations
Description: Any process that increases the rate, frequency or extent of protein maturation by peptide bond cleavage.
Identifier: GO:0010954
Synonyms: positive regulation of protein maturation by peptide bond cleavage
Parent terms: is a positive regulation of proteolysis; is a regulation of protein processing; is a positive regulation of protein maturation
Regulates: positively regulates protein processing
Child terms with annotated genes: Factor XII activation (1); positive regulation of plasminogen activation (5); positive regulation of protein processing in phagocytic vesicle (1)
Aspect: biological process
Evidence codes: IEA electronic annotation; ISS sequence or structural similarity

Genes annotated directly (2):
- TNP1 (transition protein 1): involved in, ISS
- TNP2 (transition protein 2): involved in, ISS

Genes annotated directly: involved in, IEA (4):
RHBDD1, NKD2, SUFU, BAG2

Further genes annotated to more specific terms (6):
F12, MELTF, CLEC3B, PLGRKT, ANXA2, MYH9
